Organism: Mus musculus
Source: Gene Ontology annotations
Aspect: molecular function
Evidence codes: IBA biological aspect of ancestor; IDA direct assay; IEA electronic annotation; IMP mutant phenotype; ISO sequence orthology; ISS sequence or structural similarity

Genes annotated directly (1):
- Gal3st1 (galactose-3-O-sulfotransferase 1): enables, IDA PMID:10727929; IDA PMID:11917099; IMP PMID:9030544; IEA; 3 more

Genes annotated directly: enables, IEA (4):
Gal3st2, Gal3st2c, Gal3st3, Gal3st4

GO term: galactosylceramide sulfotransferase activity
Catalysis of the reaction: 3'-phosphoadenosine 5'-phosphosulfate + a galactosylceramide = adenosine 3',5'-bisphosphate + a galactosylceramidesulfate.
Identifier: GO:0001733
Synonyms: cerebroside sulfotransferase activity; galactosylceramide sulphotransferase activity
Parent terms: is a galactose 3-O-sulfotransferase activity
